# S-adenosyl-L-methionine binding

Organism: Mus musculus
Source: Gene Ontology annotations
Aspect: molecular function
Evidence codes: IBA biological aspect of ancestor; IDA direct assay; IEA electronic annotation; IMP mutant phenotype; ISO sequence orthology; ISS sequence or structural similarity

Binding to S-adenosyl-L-methionine.

Genes annotated directly (11):
- Cbs (cystathionine beta-synthase): enables, IEA; ISO
- Gnmt (glycine N-methyltransferase): enables, IBA; ISO
- Kmt5b (lysine methyltransferase 5B): enables, IDA PMID:24049080
- Mettl17 (methyltransferase like 17): enables, IDA PMID:31487196
- Mettl3 (methyltransferase 3, N6-adenosine-methyltransferase complex catalytic subunit): enables, ISS; ISO
- Mocs1 (molybdenum cofactor synthesis 1): enables, IMP (part of molybdopterin cofactor biosynthetic process) PMID:17236133
- Prmt1 (protein arginine N-methyltransferase 1): enables, ISS; ISO
- Suv39h2 (suppressor of variegation 3-9 2): enables, ISO
- Tfb1m (transcription factor B1, mitochondrial): enables, IDA PMID:23804760; IEA; ISO
- Tpmt (thiopurine methyltransferase): enables, ISO
- Tsr3 (TSR3 20S rRNA accumulation): enables, IEA

Genes annotated directly: enables, ISS; IEA; ISO (10):
Ftsj1, Hemk2, Kmt5c, Mettl5, Pcif1, Prmt8, Samtor, Setd6, Spout1, Zcchc4

Shown not to apply (1):
- Mettl14 (methyltransferase 14, N6-adenosine-methyltransferase subunit): enables, ISS

Identifier: GO:1904047
Parent terms: is a cation binding; is a sulfur compound binding
